# negative regulation of hematopoietic stem cell proliferation (GO:1902034)

Organism: Rattus norvegicus
Source: miEAA, GO Annotations indirect mature

microRNAs (1):
rno-miR-182
